Disease: X-linked central congenital hypothyroidism with late-onset testicular enlargement
Species: Homo sapiens
Database: GenCC gene-disease validity submissions
Identifier: MONDO:0010475

Genes (1):
- IGSF1 (immunoglobulin superfamily member 1): definitive (x-linked, Ambry Genetics); strong (x-linked, Labcorp Genetics (formerly Invitae)) PMID:23143598 PMID:26840047; supportive (x-linked, Orphanet) PMID:23143598; definitive (x-linked, G2P) PMID:23143598; 1 more
